Organism: Danio rerio
Source: FishEnrichr library Phenotype GeneRIF Predicted zscore
Set type: genes predicted for the term from their co-expression with genes already linked to it

Genes (94):
ackr3b, adgra2, ajuba, barx1, boc, cav3, cdh2, cdon, chrnd, col11a2, col12a1b, col18a1a, col1a1a, col1a1b, col4a5, col4a6, creb3l2, cxcl12b, cyp26b1, dcaf7, dla, dlx1a, dlx2a, dlx3b, dlx4b,
dlx5a, dlx6a, ebf2, ednraa, epha4a, ephb4b, fbn3, fgfr2, flot2a, foxc1a, foxc1b, frem3, fzd2, fzd7a, gal, gbx2, gli2a, gli2b, grem2b, hapln1a, hes1, hey1, hoxd4a, isl2a, itga8,
kremen1, lum, mdka, meis1b, meis3, mmp14a, mmp14b, mmp2, myh10, mylpfa, myo1b, nanos1, net1, ngs, nkx3-2, notch3, nr2f1a, nr2f1b, nr2f2, ntn2, pax9, pcdh18b, pdgfra, plod1a, pou3f2b,
prdx1, ptch2, satb2, sfrp2, shox, slit3, smad1, smyhc1, sox5, sparc, stac3, tbx2b, tnni2a.4, tnnt3a, wls, wnt5b, yap1, zeb1b, znf503

Gene list: pectoral girdle
